Organism: Homo sapiens
Source: Enrichr library UK Biobank GWAS v1
Set type: genes mapped to variants associated with a trait
Resource: https://www.ukbiobank.ac.uk/tag/gwas/

Genes (33):
APOE, ARHGAP42, ATG7, ATXN2, BUD13, CABCOCO1, CACNB2, CASZ1, CELSR2, EBF1, FGF5, FGF9, FUT2, GUCY1A1, HLA-DRB5, KCNK3, KLF14, LDLR, LPA, LSP1, NOS3, PKHD1, PLCB1, PTPN11, RSPO3,
SLC17A3, SORCS3, TACR3, TMEM72, TRIB1, UMOD, WNT2B, ZNF831

Gene list: Takes none of the above medications 6153 100
